TG(20:1(11Z)/18:1(9Z)/20:2n6)
Homo sapiens, Harmonizome dataset HMDB Metabolites of Enzymes

Link: http://www.hmdb.ca/metabolites/HMDB50496
Set type: metabolite
Association: protein-metabolite associations by manual literature curation
Measurement: association by literature curation

Genes (34):
APOE, APOC3, CEL, CES1, PLB1, PNPLA3, LIPE, CPT2, PNLIPRP2, CETP, DGAT2, PNLIP, DGAT1, PNPLA4, CD36, MGLL, APOB, CPT1A, LPL, MOGAT2, LIPA, PNLIPRP1, LIPG, SLC27A1, MOGAT1,
APOA5, MTTP, LIPC, LIPF, APOA1, APOA4, P4HB, CPT1B, MOGAT3
